# PD129492

Organism: Homo sapiens
Source: Probes & Drugs

Targets (5):
- HTR3B (5-hydroxytryptamine receptor 3B): biochemical pActivity 6.65; cellular pActivity 6.65
- HTR3E (5-hydroxytryptamine receptor 3E): biochemical pActivity 6.65; cellular pActivity 6.65
- HTR3C (5-hydroxytryptamine receptor 3C): biochemical pActivity 6.65; cellular pActivity 6.65
- HTR3D (5-hydroxytryptamine receptor 3D): biochemical pActivity 6.65; cellular pActivity 6.65
- HTR3A (5-hydroxytryptamine receptor 3A): biochemical pActivity 6.65; cellular pActivity 6.65
